DMRTA2 (DMRT like family A2)
Homo sapiens, ChEA3 tissue library, adipose

Content: genes co-expressed with the factor in samples of this tissue

Co-expressed genes (300):
ATP6V0CP2, RP11-474O21.2, CH507-254M2.5, NDUFS5P6, AGGF1P5, RP11-429O2.1, XXBAC-BPG118E17.10, C7orf33, RP1-276J11.2, RP11-116O11.2, MBD3L1, WI2-2334D6.1, RP13-228J13.9, AC103564.6, RP11-331F4.1, RPL26P31, CALM1P2, RP11-331N16.1, RP11-481K16.2, ALG1L8P, AC007383.6, RP13-26D14.2, ADAM6, HMGB1P36, SLC2A7,
RP11-804M7.2, AC003045.1, RP1-305B16.3, RP11-93O17.1, AC024060.1, IFNL3P1, RPS6P21, SLC22A9, RP11-329N22.2, BCAP31P2, KCNF1, H3P44, RP11-793K1.1, RP11-106J23.1, RP3-412A9.15, RP11-706O15.8, OR10V1, MRPS31P2, CTD-2521M24.10, RP11-760D2.13, PRSS29P, CTD-2224J9.4, MTND2P18, RP11-445P17.5, CTD-2158P22.1,
RPSAP38, HMGB1P11, RP11-15H20.2, SEPTIN14P21, SSU72L2, GSTA8P, RPL21P104, BTF3P8, BCL2L10, RP11-269M20.1, RP11-220D10.1, RP11-399N22.3, MSI1, RP11-91P24.3, FLYWCH1P1, FABP5P3, VN1R8P, C8A, RP11-336N8.4, AC016142.1, AC104981.1, AL133335.1, ERVV-2, NPM1P47, UQCC3,
TRAPPC6A, CTD-2266L18.1, MORF4L1P4, NOX1, KRT18P26, OR7E102P, CTD-2525I3.8, RPL21P120, CFAP141, NDUFB7, CCDC177, TPT1P11, H2AJ, AL358852.1, AC009474.2, AC008592.3, RPL18AP15, RPS10P27, AC073135.3, DBIP1, RP1-232L24.1, RP11-163G10.4, RPS23P1, WTAPP1, OR2F1,
RP11-26H16.4, RP11-428P16.3, AC108925.1, RPL7L1P11, LHFPL7, TPT1P1, PFDN2, MRPL12, FRG2FP, TSPY2, ROMO1, COX5A, TMEM160, EMC6, NDUFAB1, DNAJC30, UQCR11, GUCY2GP, NDUFA8, AVP, RP11-490G8.1, ALOX15P2, GNAT2, TFDP3, MESP1,
DBI, ETV2, CH507-254M2.4, SLC39A2, ECI1, SERPINA9, UQCC5, DRD5P1, FMC1, PITX3, UMODL1, DPM3, RP11-811J10.1, TAS2R40, COX6A1, AMELY, MORF4L1P5, C6orf52, TECR, MTND4LP1, NKAIN1, RP1-130G2.1, ATP5MJ, NPM1P31, HIGD2A,
CXCL5, PCBD1, CTD-2312P21.1, IGHV1-45, CXCL8, HSPE1, REEP6, AC092610.12, PRR18, MRPL34, RP11-300I6.5, ATP5ME, SLC22A12, LCE3D, CKB, LIN7B, SERPINB4, RPL12P37, AC104306.1, MMP1, NDUFS6, IGFBPL1, MDH2, AURKAIP1, COPS9,
UQCR10, COX8A, CES5A, OR2L2, PRDX5, GNG5, CTC-308K20.3, MRPL15, MRPL38, POMC, IL1B, POU3F1, TMEM120A, GCHFR, AC002075.4, TIMM10, DUXAP6, RPS20P2, ATP5F1D, CIB4, ALKBH7, AHSA1, TMEM11, RP11-299H22.4, AIFM1,
AC133965.1, HCRT, GIPR, ADORA1, LDHD, CSF2, LRTM1, RP11-125F14.2, VDAC2P1, SLC6A8, SLC2A4RG, SIGLEC20P, NDUFC1, NAA38, DNPH1, MZT2B, RPL21P3, OXT, PRDM12, NDUFC2, COX5B, RPL31P49, MICOS13, CHCHD2, FGF19,
OR2AP1, TRIM55, B3GALNT2P1, POLR2L, NDUFA6, CSN1S2AP, CCDC106, RP11-71B7.1, CES1P2, FFAR2, BOLA2B, SYCE1L, ZIC2, MMP3, RPS19BP1, TSPO, PSMB6, UQCRQ, BCL2L12P1, NUDT8, ATP5PF, NMB, CXCL3, C19orf81, RP4-725G10.4,
NDUFA7, CHCHD10, SLC25A10, ATP5MC1, RBP3, EVPLL, MRPL2, MRPL54, CNN2P12, NFKBIB, OR7E110P, ATP5MF, PET100, TIMM13, OR8L1P, SELENOH, MRPL53, C11orf98, CCDC124, BUB3P1, PXMP2, AK4P6, MMP10, CSF3, RPS29P6,
HMBS, MIEN1, MRPS34, NPM1P18, TAS1R1, YWHAEP4, MTND4LP5, MRPL41, RP11-272G22.3, PNKD, MRPL55, PIGPP2, POLR2I, RPL9P28, HSPD1P10, COX6A1P3, NDUFS2, RP11-849F2.10, SF3B5, CST11, OR4A16, DDT, MRPS24, TXN2, RP11-685B14.3
